positive regulation of chemokine production
Xenopus tropicalis, Gene Ontology annotations

Any process that activates or increases the frequency, rate, or extent of chemokine production.

Identifier: GO:0032722
Synonyms: up regulation of chemokine production; up-regulation of chemokine production; upregulation of chemokine production
Parent terms: is a positive regulation of cytokine production; is a regulation of chemokine production
Regulates: positively regulates chemokine production
Child terms with annotated genes: positive regulation of chemokine (C-X-C motif) ligand 2 production (2)
Aspect: biological process
Evidence codes: IEA electronic annotation

Genes annotated directly (1):
- tlr3 (toll like receptor 3): acts upstream of or within, IEA

Further genes annotated to more specific terms (2):
- LOC100491693 (uncharacterized LOC100491693)
- tirap (toll-interleukin 1 receptor (TIR) domain containing adaptor protein)
